proximal straight tubule
Danio rerio, Alliance of Genome Resources curated wild-type expression

Portion of the renal tubule which is just posterior to the proximal convoluted tubule.

Identifier: ZFA:0005291
Parent terms: is a renal duct; part of renal tubule
Aspect: zebrafish anatomy

Genes expressed here (4):
- slc13a1 (solute carrier family 13 member 1): (Adult, RNA in situ) PMID:25145398
- cubn (cubilin (intrinsic factor-cobalamin receptor)): (Adult, RNA in situ) PMID:25145398
- slc20a1a (solute carrier family 20 member 1a): (Adult, RNA in situ) PMID:25145398
- trpm7 (transient receptor potential cation channel, subfamily M, member 7): (Larval:Days 21-29, RNA in situ) PMID:25677367; (Larval:Days 7-13, RNA in situ) PMID:25677367
